# Revesz syndrome

Organism: Homo sapiens
Source: Alliance of Genome Resources disease annotations
Evidence codes: IAGP association of genotype and phenotype

A dyskeratosis congenita that has material basis in a mutation of the TINF2 gene on chromosome 14q12.

Associated genes (1):
- TINF2 (TERF1 interacting nuclear factor 2): implicated, IAGP

Identifier: DOID:0070026
Synonyms: DKCA5; dyskeratosis congenita, autosomal dominant 5; exudative retinopathy with bone marrow failure; Revesz Debuse syndrome
Parent terms: is a syndrome; is a Autosomal Dominant Dyskeratosis Congenita; is a Metabolic Bone Diseases
